# clathrin-dependent endocytosis (GO:0072583)

Organism: Caenorhabditis elegans
Source: WormEnrichr library GO Biological Process AutoRIF Predicted zscore
Set type: genes predicted for the term from their co-expression with genes already linked to it

Genes (200):
rimb-1, exc-7, dop-5, pkc-1, ptp-1, rga-9, C03H5.6, qui-1, sad-1, lev-10, clip-1, pde-4, apa-2, lad-2, fln-2, gfrl-1, nkb-1, vab-1, plc-1, camt-1, cmk-1, R07E4.1, bris-1, zfh-2, unc-43,
gogo-1, jac-1, dmsr-8, ncs-2, gar-2, trp-2, nsf-1, hda-4, unc-53, jip-1, plx-2, H10E21.5, Y50D7A.8, ephx-1, unc-10, cest-19, lfi-1, fmil-1, ilcr-1, unc-1, daf-5, slo-1, R04E5.8, spc-1, cdh-9,
Y73F8A.5, nrx-1, W05H12.1, egl-2, C34F6.10, madd-4, syg-1, cpna-5, rgs-6, jnk-1, ZK287.1, DH11.5, ctbp-1, Y64G10A.7, unc-79, lec-3, syd-1, egl-8, ZK265.7, unc-16, gpb-1, unc-44, cah-6, pde-3, ptl-1,
tub-2, kin-2, sul-2, cdh-1, unc-80, ubc-17, glc-3, dyc-1, par-1, cab-1, che-3, rbc-1, nep-2, unc-73, lim-9, jph-1, mfsd-6, col-99, plx-1, mapk-15, cha-1, nrsn-1, gbb-2, B0198.3, bug-1,
sipa-1, frm-3, T28D6.4, nep-11, H11E01.3, pll-1, unc-14, toe-4, zoo-1, dnbp-1, tax-6, bam-2, T04C9.1, unc-13, rig-3, F10E7.9, ptp-3, feh-1, dip-2, T28D6.5, dgk-3, trk-1, nhr-3, unc-51, F54E4.3,
B0353.1, unc-18, tyra-3, ceh-14, F28E10.1, dyn-1, Y39G10AR.11, prhg-1, shn-1, rpm-1, egl-30, nhr-1, unc-34, F54G2.1, cfi-1, lin-14, zag-1, unc-70, rbf-1, Y43F8C.3, gbb-1, mca-3, C29H12.6, unc-103, lgc-39,
tba-5, dkf-2, clh-2, kin-1, olrn-1, F54C8.6, aex-3, pitp-1, mig-39, unc-33, dgk-1, klp-4, sma-9, zfp-1, cdka-1, syg-2, tln-1, nlr-1, tag-180, K09F5.6, unc-7, pac-1, W03G11.4, inx-1, unc-9,
eat-6, abts-3, hif-1, egl-10, unc-41, grk-2, rhgf-1, egl-19, tpa-1, ccb-1, F32B5.7, ddr-1, Y54G2A.26, twk-2, mpz-1, unc-2, rpy-1, dep-1, frm-8, gpa-7, ida-1, lin-59, C11E4.6, dgk-5, arcp-1
